Organism: Homo sapiens
Source: Gene Ontology annotations
Aspect: biological process
Evidence codes: IDA direct assay; IEA electronic annotation; ISS sequence or structural similarity; TAS traceable author statement

Genes annotated directly (7):
- APOE (apolipoprotein E): involved in, IDA (occurs in astrocyte) PMID:24446231
- CHRD (chordin): involved in, IEA
- CLU (clusterin): involved in, IDA (occurs in microglial cell; occurs in astrocyte) PMID:24446231
- GPIHBP1 (glycosylphosphatidylinositol anchored high density lipoprotein binding protein 1): involved in, ISS PMID:20620994
- LAMP2 (lysosome associated membrane protein 2): involved in, TAS (part of chaperone-mediated autophagy; has end location lysosome) PMID:20176123
- PRF1 (perforin 1): involved in, IDA PMID:20038786; IEA
- SNX33 (sorting nexin 33): involved in, IDA (has input TF) PMID:18353773; IDA PMID:18419754

GO term: protein import
The targeting and directed movement of proteins into a cell or organelle. Not all import involves an initial targeting event.
Identifier: GO:0017038
Synonyms: protein uptake
Parent terms: is a protein transport
